Organism: Homo sapiens
Source: Harmonizome dataset CCLE Cell Line Gene CNV Profiles
Set type: cell line
Association: gene-cell line associations by copy number variation of gene across cell lines
Measurement: copy number variation by microarray

High copy number (361):
MCHR2, PTPRN2, TMEM217, ASB6, LINC02913, NTMT1, C9orf50, PRRX2, LINC00963, TSKS, FN1, LINC00607, LINC00298, ARHGEF3-AS1, PLCB1, SCLY, ESPNL, ILKAP, UBE2F, KLHL30, UBE2F-SCLY, OR4F4, ATIC, HIKESHI, ARHGEF3,
SIRPB1, DDRGK1, LZTS3, FASTKD5, UBOX5-AS1, UBOX5, AVP, OXT, MRPS26, GNRH2, RGPD4, LDLRAD2, HSPG2, SLC12A7, ADK, DOCK10, RFX3, SCOC, SCOC-AS1, CLGN, TLR3, MIR3162, NDC1, RLN2, FGFR1,
LINC00339, DIO1, IFT25, C9orf78, TOR1A, TOR1B, OSBP, FNBP1, PATL1, YIPF1, C10orf120, DMBT1L1, PTGES, GLIS1, GPR107, CELA3A, NCS1, LOC100272217, CDC42, HINT3, ASS1, EIF4EBP3, SRA1, MAML3, CYB5R5,
MRPL37, CDCP2, MIR4781, TMEM59, LDLRAD1, OR4F5, MIR610, KIF18A, EXOSC2, PRDM12, ANKHD1, ANKHD1-EIF4EBP3, TCEANC2, MIR3941, ARMS2, PLEKHA1, SSBP3, SLC4A9, MEIS1-AS3, MIR4778, NFAM1, IER5L, SLAIN2, SH3GLB2, DOLPP1,
MIGA2, CRAT, PTPA, BDNF, GTF3C5, RALGDS, GBGT1, OBP2B, ABO, MED22, SNORD36A, SNORD36C, SURF1, RPL7A, ADAMTS13, SURF4, SURF2, SNORD36B, SNORD24, REXO4, STKLD1, GFI1B, FUBP3, TSC1, GTF3C4,
BTBD16, PFDN1, CYSTM1, FAM163B, MYMK, SLC2A6, CACFD1, ADAMTSL2, HTRA1, SLC12A2, HBEGF, DOLK, LBX2-AS1, TLX2, LBX2, PCGF1, MRPL53, CCDC142, DQX1, WBP1, TTC31, MOGS, SPACA9, INO80B, C2orf81,
WDR54, INO80B-WBP1, RTKN, NUP188, SURF6, HLA-DRB5, TTF1, DDX31, BARHL1, MED27, SLC12A2-DT, DOK1, M1AP, CFAP77, HLA-DRB1, OGFRP1, TCF20, GDE1, TMC5, MIR4669, DBH, LOXL3, AUP1, HTRA2, HLA-DRB6,
LIN7C, BDNF-AS, CLEC19A, ZDHHC12, ZER1, LOC100506100, SPOUT1, PHYHD1, ENDOG, LRRC8A, TBC1D13, SET, PKN3, DCTN1, DCTN1-AS1, SLC4A5, AK8, UCK1, CCP110, CELA3B, SETX, NTNG2, KCNF1, ITPRIPL2, VPS35L,
RAPGEF1, DYNC2I2, CIMIP5, FLJ33534, SLC66A3, SPTAN1, SARDH, METTL15, GLE1, MIR4261, MIR4429, PDIA6, ODF2, ATP6V1C2, CCDC34, LGR4, NOL10, SYT17, SLC27A4, TAF1B, FIBCD1, SNORA80B, ODC1, KYAT1, AIF1L,
CYP2D6, CYP2D7, NDUFA6-DT, QRFP, MIR3689F, MIR3689E, MIR3689A, MIR3689C, FCN2, FCN1, MIR3689D1, MIR3689B, MIR3689D2, PLPP7, FAM138A, LOC401557, CDKN2B-AS1, AK1, ST6GALNAC6, MIR4672, OLFM1, RNU6ATAC, BRD3OS, BRD3, MIR219B,
MIR219A2, URM1, CERCAM, POMT1, SNORD62B, SNORD62A, FAM78A, PIP5KL1, ST6GALNAC4, LAMC3, PRRC2B, CYS1, KLF11, COQ4, TRUB2, CPSF3, IAH1, ITGB1BP1, BBOX1, RRM2, WDR5, UGP2, LINC00309, RRP7BP, FIBIN,
SERTAD2, ACTR2, LOC339807, DPM2, HPCAL1, COL5A1, GRHL1, RXRA, NIBAN2, ADAM17, SPRED2, SLC1A4, LOC400958, CEP68, DBIL5P2, LOC100132215, OTX1, VPS54, MIR4262, LGALSL, E2F6, NTSR2, GREB1, MIR3960, MIR2861,
CDK9, ENG, FPGS, PTRH1, CFAP157, SH2D3C, TOR2A, TTC16, YWHAQ, RAB1A, MIR4434, AFTPH, MEIS1, MDH1, CCT4, FAM161A, NUP214, MIR5192, EEIG1, ABL1, PTGES2-DT, PTGES2, GOLGA2, SWI5, MIR3154,
MIR199B, DNM1, SLC25A25-AS1, TMEM17, BBLN, LCN2, CIZ1, NAIF1, B3GNT2, MIR3125, MIR3911, SLC25A25, WDPCP, COMMD1, LPIN1, LINC00299, ID2, LOC100506474, TRIB2, LINC00570, STXBP1, ROCK2, XPO1, EHBP1, VAV2,
SNORA70B, PEX13, KIDINS220, MIR4743, PAEP, ASAP2, PPP1R26, PPP1R26-AS1, OBP2A, LCN1, PIERCE1

Low copy number (101):
- XPNPEP2 (X-prolyl aminopeptidase 2)
- PRICKLE2 (prickle planar cell polarity protein 2)
- EMBP1 (embigin pseudogene 1)
- IQANK1 (IQ motif and ankyrin repeat containing 1)
- LOXL4 (lysyl oxidase like 4)
- UNC79 (unc-79 subunit of NALCN channel complex)
- C22orf31 (chromosome 22 open reading frame 31)
- SDHAP1 (SDHA pseudogene 1)
- CLTCL1 (clathrin heavy chain like 1)
- DAPK1 (death associated protein kinase 1)
- OR13C2 (olfactory receptor family 13 subfamily C member 2)
- TLCD4-RWDD3 (TLCD4-RWDD3 readthrough)
- PDGFB (platelet derived growth factor subunit B)
- KIR3DL2 (killer cell immunoglobulin like receptor, three Ig domains and long cytoplasmic tail 2)
- UGT2B15 (UDP glucuronosyltransferase family 2 member B15)
- SNX29P1 (sorting nexin 29 pseudogene 1)
- OR13C5 (olfactory receptor family 13 subfamily C member 5)
- LOC729732 (uncharacterized LOC729732)
- KIR2DS4 (killer cell immunoglobulin like receptor, two Ig domains and short cytoplasmic tail 4 (gene/pseudogene))
- FLNA (filamin A)
- ATP13A4 (ATPase 13A4)
- PML (PML nuclear body scaffold)
- SORBS2 (sorbin and SH3 domain containing 2)
- LMTK2 (lemur tail kinase 2)
- SNHG6 (small nucleolar RNA host gene 6)
- SNORD87 (small nucleolar RNA, C/D box 87)
- C8orf44 (chromosome 8 putative open reading frame 44)
- VCPIP1 (valosin containing protein interacting protein 1)
- VXN (vexin)
- MYBL1 (MYB proto-oncogene like 1)
- TENM4 (teneurin transmembrane protein 4)
- LINC00967 (long independently transcribed non-coding RNA 967)
- CRH (corticotropin releasing hormone)
- TRIM55 (tripartite motif containing 55)
- RRS1-DT (RRS1 divergent transcript)
- LOC286189
- COPS5 (COP9 signalosome subunit 5)
- TCF24 (transcription factor 24)
- CSPP1 (centrosome and spindle pole associated protein 1)
- PTTG3P (pituitary tumor-transforming 3, pseudogene)
- RRS1 (regulator of ribosome synthesis 1)
- ADHFE1 (alcohol dehydrogenase iron containing 1)
- LINC01289 (long independently transcribed non-coding RNA 1289)
- PPP1R42 (protein phosphatase 1 regulatory subunit 42)
- LINC01299 (long independently transcribed non-coding RNA 1299)
- MCMDC2 (minichromosome maintenance domain containing 2)
- SGK3 (serum/glucocorticoid regulated kinase family member 3)
- PLEKHA7 (pleckstrin homology domain containing A7)
- C8orf44-SGK3 (C8orf44-SGK3 readthrough)
- LRRC37A2 (leucine rich repeat containing 37 member A2)
- MIR124-2HG (MIR124-2 host gene)
- MIR124-2 (microRNA 124-2)
- ARMC1 (armadillo repeat containing 1)
- LINC00251 (long independently transcribed non-coding RNA 251)
- BHLHE22 (basic helix-loop-helix family member e22)
- LOC401463
- DNAJC5B (DnaJ heat shock protein family (Hsp40) member C5 beta)
- LOC285847
- FKBP5 (FKBP prolyl isomerase 5)
- MTFR1 (mitochondrial fission regulator 1)
- PDE7A (phosphodiesterase 7A)
- CYP7B1 (cytochrome P450 family 7 subfamily B member 1)
- GGH (gamma-glutamyl hydrolase)
- TTPA (alpha tocopherol transfer protein)
- YTHDF3 (YTH N6-methyladenosine RNA binding protein F3)
- NKAIN3 (sodium/potassium transporting ATPase interacting 3)
- NFIB (nuclear factor I B)
- FAM90A2P (family with sequence similarity 90 member A2, pseudogene)
- ARFGEF1 (ARF guanine nucleotide exchange factor 1)
- MIR548H4 (microRNA 548h-4)
- C8orf34 (chromosome 8 open reading frame 34)
- ZNF674-AS1 (ZNF674 antisense RNA 1)
- ZNF674 (zinc finger protein 674)
- MIR4470 (microRNA 4470)
- ASPH (aspartate beta-hydroxylase)
- PREX2 (phosphatidylinositol-3,4,5-trisphosphate dependent Rac exchange factor 2)
- OR51A2 (olfactory receptor family 51 subfamily A member 2)
- LRRC37A (leucine rich repeat containing 37A)
- ANKS1B (ankyrin repeat and sterile alpha motif domain containing 1B)
- LOC400736
- CHST7 (carbohydrate sulfotransferase 7)
- CCBE1 (collagen and calcium binding EGF domains 1)
- LOC100130298 (hCG1816373-like)
- KRABD4 (KRAB domain containing 4)
- SLC9A7 (solute carrier family 9 member A7)
- FRMPD2B (FERM and PDZ domain containing 2B (pseudogene))
- PRAMEF15 (PRAME family member 15)
- PRAMEF9 (PRAME family member 9)
- PRAMEF14 (PRAME family member 14)
- CIMAP1B (ciliary microtubule associated protein 1B)
- OR51A4 (olfactory receptor family 51 subfamily A member 4)
- GBP3 (guanylate binding protein 3)
- KIR3DL1 (killer cell immunoglobulin like receptor, three Ig domains and long cytoplasmic tail 1)
- ERC2 (ELKS/RAB6-interacting/CAST family member 2)
- CHD7 (chromodomain helicase DNA binding protein 7)
- ARL17B (ARF like GTPase 17B)
- NRXN1 (neurexin 1)
- CLVS1 (clavesin 1)
- CPA6 (carboxypeptidase A6)
- PRR5-ARHGAP8 (PRR5-ARHGAP8 readthrough)
- MTG1 (mitochondrial ribosome associated GTPase 1)

Gene set: NUGC3
Human gastric adenocarcinoma cell line established from a 72-year-old male. (BRENDA Tissue and Enzyme Source Ontology, BTO_0002597)
